Term: saliva
Species: Homo sapiens
Database: TISSUES (Jensen lab), knowledge channel; confidence from 1 to 5
Description: A slightly alkaline secretion of water, mucin, protein, salts, and often a starch-splitting enzyme, as ptyalin, that is secreted into the mouth by salivary glands, lubricates ingested food, and often begins the breakdown of starches.
Identifier: BTO:0001202
Aspect: BrendaTissueOBO

Genes annotated directly: confidence 4, UniProtKB-RC (60):
AFM, AHSG, AMY1A, AMY1B, AMY1C, APOH, AZGP1, BPIFA2, BPIFB2, C4A, C6orf58, CEACAM5, CEACAM6, CEACAM8, CLCA4, CLU, CST1, CST2, CST3, CST4, CST5, CST8, DMBT1, DNER, DSC2,
DSG1, DSG3, FAM3D, FCGBP, GOLM1, HP, HPX, HTN1, HTN3, JCHAIN, LACRT, LCN2, LGALS3BP, LPO, LRG1, MPO, MUC5AC, MUC5B, MUC7, OPRPN, ORM1, PIGR, PIP, PRB1, PRB2,
PRB4, PRH1, PRH2, SMR3B, SPRR3, TCN1, TF, THBS1, TIMP1, WFDC2
